# AZASERINE

Organism: Homo sapiens
Source: DGIdb

Targets (5):
- AR (androgen receptor): DTC
- KDM4A (lysine demethylase 4A): DTC
- NTS (neurotensin): NCI
- SMOX (spermine oxidase): NCI
- VIP (vasoactive intestinal peptide): NCI
